# PD217854

Organism: Homo sapiens
Source: Probes & Drugs

Targets (7):
- CASP3 (caspase 3): biochemical pActivity 5.96
- CHUK (component of inhibitor of nuclear factor kappa B kinase complex): biochemical pActivity 7.96
- NOX4 (NADPH oxidase 4): biochemical pActivity 7.79
- SENP6 (SUMO specific peptidase 6): biochemical pActivity 5.76
- SENP7 (SUMO specific peptidase 7): biochemical pActivity 5.81
- SENP8 (SUMO peptidase family member, NEDD8 specific): biochemical pActivity 5.73
- TXNRD1 (thioredoxin reductase 1): biochemical pActivity 7.88
